Organism: Saccharomyces cerevisiae S288C
Source: Saccharomyces Genome Database phenotype annotations

Genes whose perturbation gives this phenotype (1):
- ARG82 (inositol polyphosphate multikinase): null, classical genetics PMID:10720331; null, classical genetics PMID:10683435

Phenotype: chemical compound accumulation: decreased (myo-inositol pentakisphosphate)
Parent terms: is a chemical compound accumulation: decreased
